microRNA set: CCDC88A
Species: Homo sapiens
Database: miEAA, NPInter precursor

microRNAs (2):
- hsa-mir-137
- hsa-mir-421
